Phenotype: abnormal dopamine level
Species: Mus musculus
Database: Mouse Genome Informatics, Mammalian Phenotype annotations of single-gene genotypes
Description: greater or less than the normal amount of this catecholamine neurotransmitter and neurohormone, derived from tyrosine and the precursor to norepinephrine and epinephrine; functions as a neurotransmitter in the brain and as a hormone to inhibit the release of prolactin from the anterior lobe of the pituitary
Identifier: MP:0001905
Synonyms: abnormal dopaminergic levels
Parent terms: is a abnormal catecholamine level
Child terms with annotated genes: increased dopamine level (38); decreased dopamine level (42); abnormal nervous system dopamine level (11)

Genes whose perturbation gives this phenotype (23):
- Cdnf (cerebral dopamine neurotrophic factor): Cdnf<tm1.1Uhb>/Cdnf<tm1.1Uhb> PMID:31783118
- Lag3 (lymphocyte-activation gene 3): Lag3<tm1Doi>/Lag3<tm1Doi> PMID:27708076
- Prkn (parkin RBR E3 ubiquitin protein ligase): Prkn<tm1Ccs>/Prkn<tm1Ccs> PMID:17883413
- Snap25 (synaptosomal-associated protein 25): Snap25<tm1Mtaka>/Snap25<tm1Mtaka> PMID:21949876
- Slc25a12 (solute carrier family 25 (mitochondrial carrier, Aralar), member 12): Slc25a12<Gt(OST123999)Lex>/Slc25a12<Gt(OST123999)Lex> PMID:23216354
- Mapk10 (mitogen-activated protein kinase 10): Mapk10<tm1Flv>/Mapk10<tm1Flv> PMID:14704277
- Ddc (dopa decarboxylase): Ddc<tm1.1Nwlh>/Ddc<tm1.1Nwlh> PMID:23275025
- Slc22a3 (solute carrier family 22 (organic cation transporter), member 3): Slc22a3<tm1Dpb>/Slc22a3<tm1Dpb> PMID:22143804
- Pnkd (paroxysmal nonkinesiogenic dyskinesia): Pnkd<tm1Ljp>/Pnkd<tm1Ljp> PMID:22214848
- Apba1 (amyloid beta precursor protein binding family A member 1): Apba1<tm1Amor>/Apba1<tm1Amor> PMID:12103443
- Drd2 (dopamine receptor D2): Drd2<tm1Schm>/Drd2<tm1Schm> PMID:10391470
- Nos3 (nitric oxide synthase 3, endothelial cell): Nos3<tm1Gdk>/Nos3<tm1Gdk> PMID:10964974
- Il6 (interleukin 6): Il6<tm1Mur>/Il6<tm1Mur> PMID:12358740; Il6<tm1Mur>/Il6<+> PMID:12358740
- Pts (6-pyruvoyl-tetrahydropterin synthase): Pts<tm1Thny>/Pts<tm1Thny> PMID:12734191
- Nr4a2 (nuclear receptor subfamily 4, group A, member 2): Nr4a2<tm1Tpe>/Nr4a2<+> PMID:17457314
- Chrm5 (cholinergic receptor, muscarinic 5): Chrm5<tm1Jwe>/Chrm5<tm1Jwe> PMID:11707605
- Tacr1 (tachykinin receptor 1): Tacr1<tm1Sph>/Tacr1<tm1Sph> PMID:9748515
- Slc18a2 (solute carrier family 18 (vesicular monoamine), member 2): Slc18a2<tm1Mca>/Slc18a2<tm1Mca> PMID:9427251
- Slc23a2 (solute carrier family 23 (nucleobase transporters), member 2): Slc23a2<tm1Nbm>/Slc23a2<tm1Nbm> PMID:12897061
- Ntsr1 (neurotensin receptor 1): Ntsr1<tm1Fer>/Ntsr1<tm1Fer> PMID:15030383
- Lrrk2 (leucine-rich repeat kinase 2): Lrrk2<tm1.1Hlme>/Lrrk2<tm1.1Hlme> PMID:25836420; Lrrk2<tm1.1Hlme>/Lrrk2<+> PMID:25836420
- Slitrk2 (SLIT and NTRK-like family, member 2): Slitrk2<tm1.1Jaru>/Slitrk2<tm1.1Jaru> PMID:35789858
- Park7 (Parkinson disease (autosomal recessive, early onset) 7): Park7<Gt(XE726)Byg>/Park7<Gt(XE726)Byg> PMID:17560790

Further genes annotated to more specific terms (70):
Adgrl3, Adh7, Aqp4, Arhgef10, Cd81, Cdh2, Celf6, Chrm1, Cm, Cmya5, Cntnap4, Comt, Dbh, Drd3, Drd4, En1, Esr2, Fez1, Foxp2, Fyn, Gch1, Gjb6, Gnas, Gpr37, Gpr88,
Grm2, Gstm1, Hdc, Hipk2, Hprt1, Htr1a, Kcnj6, Khdrbs2, Lpar1, Lrtm2, Maf1, Maoa, Mdk, Miat, Nenf, nm3, Oprl1, Pah, Per1, Pgam5, Pink1, Pitx3, Pla2g4a, Plat, Pomc,
Ppargc1a, Prl, Ptger1, Sh3kbp1, Slc6a2, Slc6a3, Snca, Sorcs2, Spr, Sstr2, Taar1, Tafa1, Tgfb2, Th, Tnc, Tor1a, Ube3a, Ucp2, Vav3, Vps35
